LldR iModulon
Pseudomonas putida KT2440, iModulonDB, dataset precise321

Regulator: LldR
Function: Lactate catabolism
Category: Carbon
Overlap with the known regulon: precision 75%, recall 75%
Method: independent component analysis of an RNA expression compendium
Expression variance explained: 0.33%

Member genes:
- dctA-I (PP_1188): C4-dicarboxylate transport protein [Energy production and conversion]
- lldP (PP_4735): L-lactate permease [Energy production and conversion]
- lldD (PP_4736): L-lactate dehydrogenase [Energy production and conversion]
- dld2 (PP_4737): D-lactate dehydrogenase [Energy production and conversion]
